Gene list: 697
Species: Homo sapiens
Database: Harmonizome dataset Sanger Dependency Map Cancer Cell Line Proteomics
Description: cell line derived from B-Lymphoblastic Leukemia Tumour (Cell Model Passports, SIDM01076)
Link: https://cellmodelpassports.sanger.ac.uk/passports/SIDM01076
Set type: cell line
Association: gene-cell line associations by differential expression of genes across cell lines
Measurement: protein expression by mass spectrometry

Higher abundance (100):
KMO, ITGB5, CCDC127, POP4, PFAS, DIAPH1, ZNF22, TNRC6B, MYO18A, SLN, UBASH3B, FNBP4, PRR14, SCAF8, GINS4, MSH6, SNRPE, NFKB1, TMA7, ZMAT2, ZC3H4, DUT, ALDH9A1, RXRA, TBC1D4,
TOP2B, CBLB, LOC105378547, MAPKAPK2, NIBAN2, NCAPH, SPAG7, TRIM33, PTPRU, MIF, RCSD1, UHRF1, PBX1, ACTL8, UBE2T, NDRG2, FAM107B, URB2, PHC2, TRPV2, TM9SF2, PARD3B, GINS3, RPL24, RABGAP1L,
SNX2, ELF1, LSM14B, HSD3B1, SNX5, KIF11, BDH2, ZHX2, MPPE1, BCAT1, STK36, MSH2, NASP, GLRX, TBL1XR1, C8orf33, AMMECR1, VAMP2, RNASEH2A, PNP, RNASEH2B, REPS1, FKBP5, CDYL, DCK,
GINS2, MTCL1, RB1, ESRP1, C12orf57, NUSAP1, FAIM, DOCK9, AMPH, PARP1, MEF2C, PHGDH, PAXBP1, NRF1, LOC105376464, RUNX1, RNASEH2C, NCOR1, PGM2, KCTD1, HMGB2, TDP1, SARNP, KHDRBS1, STK39

Lower abundance (100):
AGTRAP, ALG5, ANKRD44, ANLN, APMAP, APP, ARL1, ARSB, ATF4, ATP11C, ATP6AP1, ATP6V0D1, BCKDK, C1orf122, CDK5RAP3, CDKN2C, CEBPE, CHID1, CHST9, COX6A1, DDRGK1, DDX55, DNAH8, DRG2, DUSP3,
ECHDC1, ELMO2, EMC2, EMC6, EMC7, ESRRA, FASTKD2, FBXO28, FBXO3, FNDC3B, GLB1, GOLT1B, GYS1, HK1, HSPA13, IMPACT, ITGB2, JUND, LAIR1, LAMP2, LETM1, LPCAT2, MADD, MAP4K5, MFN2,
MINPP1, MLF2, MRPL16, MRPL47, MTA3, MTX1, MTX2, NCOA6, OGDHL, PAX8, PDPR, PDZD11, PEX3, PHLDA2, PIGS, PPIL2, PPOX, PYGM, RAD50, RAI14, RCOR3, RGS12, RPUSD3, S100A10, SGPL1,
SIL1, SLC30A9, SPCS2, SPCS3, SPNS1, SPRYD4, SRPRB, STK11IP, STT3A, STX18, TIMMDC1, TMED7, TMEM33, TMEM41B, TOPBP1, TPPP, TRIP13, TWF1, TYK2, UBE2C, UFL1, VAMP7, VMA12, WIPF2, ZFYVE16
